Phenotype: absent epiglottis
Species: Mus musculus
Database: Mouse Genome Informatics, Mammalian Phenotype annotations of single-gene genotypes
Description: missing the most superior of the laryngeal cartilages, which normally is found at the root of the tongue and folds back over the entrance to the larynx during swallowing, preventing inhalation of food or drink
Identifier: MP:0013261
Synonyms: epiglottis aplasia
Parent terms: is a abnormal epiglottis morphology

Genes whose perturbation gives this phenotype (2):
- Foxc1 (forkhead box C1): Foxc1<ch>/Foxc1<ch>
- Gli3 (GLI-Kruppel family member GLI3): Gli3<tm1Urt>/Gli3<tm1Urt> PMID:11978771
